microRNA: mmu-miR-5100
Species: Mus musculus
Database: DIANA-TarBase v9

Targets supported by HITS-CLIP (3):
Ereg, Pip4p1, Scmh1
